Organism: Drosophila melanogaster
Source: Alliance of Genome Resources disease annotations
Evidence codes: IEA electronic annotation

Associated genes (2):
- nonA-l (nonA-like): implicated via orthology, IEA based on NONO (Hsa)
- nonA (no on or off transient A): implicated via orthology, IEA based on NONO (Hsa)

Disease: syndromic X-linked intellectual disability 34
A syndromic X-linked intellectual disability characterized by delayed psychomotor development, intellectual disability, impaired speech, dysmorphic facial features, and mild structural brain abnormalities, including thickening of the corpus callosum that has material basis in mutation in the NONO gene on chromosome Xq13.
Identifier: DOID:0060817
Synonyms: macrocephaly-intellectual disability-left ventricular non compaction syndrome; MENTAL RETARDATION, X-LINKED, SYNDROMIC, MIRCSOF-LANGOUET TYPE; MRXS34; MRXSML; syndromic X-linked intellectual developmental disorder 34; syndromic X-linked mental retardation 34
Parent terms: is a syndromic X-linked intellectual disability
